# CABP4

Organism: Homo sapiens
Source: miEAA, miRTarBase mature

microRNAs (90):
- hsa-miR-106a-3p
- hsa-miR-1178-3p
- hsa-miR-122-3p
- hsa-miR-1236-3p
- hsa-miR-1245a
- hsa-miR-1281
- hsa-miR-1304-3p
- hsa-miR-1343-3p
- hsa-miR-18a-3p
- hsa-miR-190a-3p
- hsa-miR-1913
- hsa-miR-1976
- hsa-miR-221-5p
- hsa-miR-223-5p
- hsa-miR-2276-3p
- hsa-miR-23a-5p
- hsa-miR-23b-5p
- hsa-miR-3127-3p
- hsa-miR-3152-5p
- hsa-miR-3155a
- hsa-miR-3155b
- hsa-miR-3163
- hsa-miR-3176
- hsa-miR-324-3p
- hsa-miR-342-5p
- hsa-miR-3650
- hsa-miR-3689d
- hsa-miR-3922-3p
- hsa-miR-3934-3p
- hsa-miR-410-3p
- hsa-miR-4485-5p
- hsa-miR-4505
- hsa-miR-4651
- hsa-miR-4664-5p
- hsa-miR-4687-3p
- hsa-miR-4690-3p
- hsa-miR-4695-3p
- hsa-miR-4722-3p
- hsa-miR-4727-5p
- hsa-miR-4731-5p
- hsa-miR-4753-3p
- hsa-miR-4757-5p
- hsa-miR-484
- hsa-miR-5001-3p
- hsa-miR-5011-5p
- hsa-miR-5193
- hsa-miR-5685
- hsa-miR-574-5p
- hsa-miR-5787
- hsa-miR-608
- hsa-miR-6513-3p
- hsa-miR-6515-3p
- hsa-miR-660-3p
- hsa-miR-6727-3p
- hsa-miR-6737-5p
- hsa-miR-6738-3p
- hsa-miR-6742-3p
- hsa-miR-6744-3p
- hsa-miR-6747-3p
- hsa-miR-6747-5p
- hsa-miR-6749-3p
- hsa-miR-6756-3p
- hsa-miR-6759-3p
- hsa-miR-6783-3p
- hsa-miR-6787-3p
- hsa-miR-6791-3p
- hsa-miR-6807-5p
- hsa-miR-6809-3p
- hsa-miR-6812-5p
- hsa-miR-6817-3p
- hsa-miR-6819-3p
- hsa-miR-6819-5p
- hsa-miR-6826-3p
- hsa-miR-6829-3p
- hsa-miR-6832-3p
- hsa-miR-6836-3p
- hsa-miR-6852-5p
- hsa-miR-6867-5p
- hsa-miR-6873-3p
- hsa-miR-6877-3p
- hsa-miR-6878-3p
- hsa-miR-6890-3p
- hsa-miR-7110-3p
- hsa-miR-7155-5p
- hsa-miR-7974
- hsa-miR-7977
- hsa-miR-8073
- hsa-miR-8079
- hsa-miR-889-5p
- hsa-miR-939-3p
